Signature: Lymphoma_Jaye07_genes
Species: Homo sapiens
Database: GeneSigDB
Description: Supplementary Table 1. Genes correlated with MTA3 expression
Tissue: Lymphoma
Study organism: Human
Platform: Custom cDNA Array
Source paper: PMID 17573669, SuppTable11

Genes (83):
AFF2, BACH2, BCL6, BCL7A, BICD1, BIK, BLNK, BMP7, CAMK2D, CAV1, CCDC69, CCR1, CD79B, CDCA7, CDK13, CNR1, COL4A2, COLGALT2, DAPK1, DCAF12, DMTF1, DNMT3A, DTNBP1, E2F5, ELL3,
ETS1, FAM131C, FCRLA, FNBP1, GCSAM, GPM6B, HOXB6, IRAG2, JDP2, KIFC3, METAP2, METTL18, MIER3, MIIP, MYBL1, MYO10, NAV1, NEXN, NOMO1, NR3C1, OSBPL10, PAIP2, PAK1, PAWR, PAX5,
PECAM1, PILRB, PLCG2, PLEKHA2, PLEKHF2, PRDM15, PRKCE, PXK, PYGL, QSOX2, RASGRP4, RDH13, RGS13, RHOH, RPN1, RRM2B, SMARCB1, SMIM20, SPRED2, SRSF5, SYPL1, TCL6, THEMIS2, TLE1, TMEM131L,
TMEM184B, TMEM243, UCHL1, USP6NL, WDR91, ZC3H6, ZCCHC7, ZNF827
